Organism: Rattus norvegicus
Source: Rat Genome Database disease ontology annotations
Evidence codes: ISO sequence orthology; ISS sequence or structural similarity

Genes annotated directly (1):
- B3glct (beta 3-glucosyltransferase): ISO from OMIM; ISO from ClinVar PMID:16199547; ISO from CTD PMID:16909395; 1 more

Disease: Peters plus syndrome
A syndrome that is characterized by anterior chamber eye anomalies, short limbs with broad distal extremities, characteristic facial features, cleft lip/palate, and variable developmental delay/intellectual disability.
Identifier: DOID:0080201
Synonyms: Krause-Kivlin syndrome; Krause-Van Schooneveld-Kivlin syndrome; Peters anomaly-short limb dwarfism syndrome; Peters anomaly with short limb dwarfism
Parent terms: is a Peters anomaly; is a syndrome; is a Growth Disorders; is a Congenital Limb Deformities; is a cleft lip
